Organism: Rattus norvegicus
Source: Gene Ontology annotations
Aspect: molecular function
Evidence codes: ISO sequence orthology

Genes annotated directly (1):
- Cx3cl1 (C-X3-C motif chemokine ligand 1): enables, ISO

GO term: CXCR1 chemokine receptor binding
Binding to a CXCR1 chemokine receptor.
Identifier: GO:0045237
Parent terms: is a interleukin-8 receptor binding
